# SUMOylation of transcription cofactors

Organism: Rattus norvegicus
Source: Reactome, Enrichment Map gene sets
Note: members projected from human orthologs

Genes (37):
- Bmi1 (BMI1 proto-oncogene, polycomb ring finger)
- Casp8ap2 (caspase 8 associated protein 2)
- Cbx2 (chromobox 2)
- Cbx4 (chromobox 4)
- Cbx8 (chromobox 8)
- Ctbp1 (C-terminal binding protein 1)
- Daxx (death-domain associated protein)
- Ddx17 (DEAD-box helicase 17)
- Ddx5 (DEAD-box helicase 5)
- Ep300 (EP300 lysine acetyltransferase)
- Ing2 (inhibitor of growth family, member 2)
- Mbd1 (methyl-CpG binding domain protein 1)
- Mrtfa (myocardin related transcription factor A)
- Ncoa1 (nuclear receptor coactivator 1)
- Npm1 (nucleophosmin 1)
- Nrip1 (nuclear receptor interacting protein 1)
- Park7 (Parkinsonism associated deglycase)
- Pcgf2 (polycomb group ring finger 2)
- Phc1 (polyhomeotic homolog 1)
- Phc2 (polyhomeotic homolog 2)
- Phc3 (polyhomeotic homolog 3)
- Pias1 (protein inhibitor of activated STAT, 1)
- Pias2 (protein inhibitor of activated STAT, 2)
- Pias3 (protein inhibitor of activated STAT, 3)
- Pias4 (protein inhibitor of activated STAT, 4)
- Ring1 (ring finger protein 1)
- Rnf2 (ring finger protein 2)
- Safb (scaffold attachment factor B)
- Scml2 (Scm polycomb group protein like 2)
- Sin3a (SIN3 transcription regulator family member A)
- Sumo1 (small ubiquitin-like modifier 1)
- Sumo2 (small ubiquitin-like modifier 2)
- Sumo3 (small ubiquitin-like modifier 3)
- Topors (TOP1 binding arginine/serine rich protein, E3 ubiquitin ligase)
- Ube2i (ubiquitin-conjugating enzyme E2I)
- Uhrf2 (ubiquitin like with PHD and ring finger domains 2)
- Zbtb35 (zinc finger and BTB domain containing 35)

Identifier: 10186269
